Phenotype: decreased protein kinase activity during cellular response to heat
Species: Schizosaccharomyces pombe
Database: PomBase single-locus phenotype annotations
Description: A molecular function phenotype in which the observed rate of a protein kinase activity is decreased during a cellular response to heat.
Identifier: FYPO:0004172
Synonyms: decreased protein kinase activity during cellular response to heat stress; reduced protein kinase activity during cellular response to heat
Parent terms: is a decreased protein kinase activity

Genes whose perturbation gives this phenotype (3):
- mcs4 (response regulator Mcs4): mcs4delta (deletion, Western blot assay) PMID:9136929
- win1 (MAP kinase kinase kinase Win1): win1-1 (unknown, Not assayed or wild type, Enzyme assay data) PMID:9450957
- wis4 (MAP kinase kinase kinase Wis4): wis4delta (deletion, Western blot assay) PMID:9136929
